response to paraquat
Drosophila melanogaster, Gene Ontology annotations

Any process that results in a change in state or activity of a cell or an organism (in terms of movement, secretion, enzyme production, gene expression, etc.) as a result of a paraquat stimulus.

Identifier: GO:1901562
Parent terms: is a response to chemical
Aspect: biological process
Evidence codes: IMP mutant phenotype

Genes annotated directly (4):
- alph (alphabet): involved in, IMP PMID:19064708
- Pdf (Pigment-dispersing factor): involved in, IMP PMID:30715303
- mth (methuselah): involved in, IMP PMID:24819147
- Pdfr (Pigment-dispersing factor receptor): involved in, IMP PMID:30715303
